# PMC5444738-oncotarget-08-30217-s003.xlsx-SEMENZA HIF1 TARGETS-PROBE HIF1A

Organism: Homo sapiens
Source: Enrichr library Rummagene transcription factors
Set type: gene sets mined from supplementary tables of open-access papers
Resource: https://rummagene.com/

Genes (26):
LDHA, SLC2A3, SERPINE1, SLC2A14, SLC2A1, PKM, IGF2, ALDOA, PFKL, EPO, P4HA2, HK2, ALDOC, IGFBP2, ADM, TFRC, CDKN1A, GAPDH, ENO1, HK1, PGK1, BNIP3, HMOX1, CITED2, TPI1,
VEGFA

Study: PMC5444738
